GO term: regulation of dendritic spine maintenance
Species: Homo sapiens
Database: Gene Ontology annotations
Description: Any process that modulates the frequency, rate or extent of dendritic spine maintenance.
Identifier: GO:1902950
Parent terms: is a regulation of postsynapse organization; is a regulation of plasma membrane bounded cell projection organization
Regulates: regulates dendritic spine maintenance
Child terms with annotated genes: negative regulation of dendritic spine maintenance (8); positive regulation of dendritic spine maintenance (5)
Aspect: biological process
Evidence codes: IDA direct assay; IEA electronic annotation; IGI genetic interaction; IMP mutant phenotype; ISS sequence or structural similarity

Genes annotated directly (5):
- FCGR2B (Fc gamma receptor IIb): involved in, IGI with APP (occurs in hippocampal neuron; part of cellular response to amyloid-beta) PMID:23921129
- ABHD17B (abhydrolase domain containing 17B, depalmitoylase): involved in, IEA
- VPS35 (VPS35 retromer complex component): involved in, IMP (occurs in neuron) PMID:26618722
- HOMER1 (homer scaffold protein 1): involved in, ISS
- APP (amyloid beta precursor protein): involved in, IGI with ComplexPortal:CPX-1134 (occurs in hippocampal neuron; part of cellular response to amyloid-beta) PMID:23921129

Complexes and other annotated entities (1):
- Amyloid-beta protein 42 oligomeric complex: involved in, IDA (occurs in hippocampal neuron) PMID:17251419; IGI with APP (occurs in hippocampal neuron; part of cellular response to amyloid-beta) PMID:23921129

Further genes annotated to more specific terms (11):
ZNF804A GRIN3A NEDD9 CFL1 INS ZMYND8 FYN PRNP APOE GRIN2B MIR30B
